PMC5951826 F3
Homo sapiens, Enrichr library PFOCR Pathways 2023

Study: PMC5951826
Set type: genes read from a pathway figure of a published paper
Resource: https://pfocr.wikipathways.org/

Genes (27):
CASK RGL1 AURKA MAP3K6 PPP1CB DDIT3 PPP3R1 CTBP1 PDGFRA RAP1B CDK6 UBE2D1 KITLG DUSP5 FOS WNT5A RACGAP1 PLD1 ALB DICER1 RAC2 AXIN2 LCK JUN LAT
KRAS PRKCA
